Watson syndrome
Homo sapiens, Enrichr library Rare Diseases AutoRIF Gene Lists

Set type: genes associated with a disease
Resource: https://amp.pharm.mssm.edu/geneshot/

Genes (112):
- BCR (BCR activator of RhoGEF and GTPase)
- TERT (telomerase reverse transcriptase)
- SDHD (succinate dehydrogenase complex subunit D)
- CDKN2B (cyclin dependent kinase inhibitor 2B)
- CD14 (CD14 molecule)
- TP53 (tumor protein p53)
- HP (haptoglobin)
- BMP2 (bone morphogenetic protein 2)
- VIP (vasoactive intestinal peptide)
- CD4 (CD4 molecule)
- PDGFRA (platelet derived growth factor receptor alpha)
- FAS (Fas cell surface death receptor)
- ETS2 (ETS proto-oncogene 2, transcription factor)
- MOG (myelin oligodendrocyte glycoprotein)
- ARC (activity regulated cytoskeleton associated protein)
- PTPN11 (protein tyrosine phosphatase non-receptor type 11)
- VHL (von Hippel-Lindau tumor suppressor)
- SDHA (succinate dehydrogenase complex flavoprotein subunit A)
- TSC2 (TSC complex subunit 2)
- KIT (KIT proto-oncogene, receptor tyrosine kinase)
- GPI (glucose-6-phosphate isomerase)
- SRC (SRC proto-oncogene, non-receptor tyrosine kinase)
- MSC (musculin)
- SUZ12 (SUZ12 polycomb repressive complex 2 subunit)
- PTEN (phosphatase and tensin homolog)
- C7 (complement C7)
- SDHB (succinate dehydrogenase complex iron sulfur subunit B)
- PTH (parathyroid hormone)
- TNF (tumor necrosis factor)
- CDR1 (cerebellar degeneration related 1)
- HRAS (HRas proto-oncogene, GTPase)
- SPRED1 (sprouty related EVH1 domain containing 1)
- PGD (phosphogluconate dehydrogenase)
- POMC (proopiomelanocortin)
- ERBB2 (erb-b2 receptor tyrosine kinase 2)
- UBC (ubiquitin C)
- EGF (epidermal growth factor)
- FMR1 (fragile X messenger ribonucleoprotein 1)
- TMEM127 (transmembrane protein 127)
- EVI2B (ecotropic viral integration site 2B)
- BRCA1 (BRCA1 DNA repair associated)
- PI3 (peptidase inhibitor 3)
- ICAM1 (intercellular adhesion molecule 1)
- EGFR (epidermal growth factor receptor)
- CDC42 (cell division cycle 42)
- HGF (hepatocyte growth factor)
- CD44 (CD44 molecule (IN blood group))
- RHO (rhodopsin)
- C2 (complement C2)
- NGFR (nerve growth factor receptor)
- CDK4 (cyclin dependent kinase 4)
- OLIG2 (oligodendrocyte transcription factor 2)
- GEM (GTP binding protein overexpressed in skeletal muscle)
- SOX10 (SRY-box transcription factor 10)
- MSH2 (mutS homolog 2)
- COIL (coilin)
- KRAS (KRas proto-oncogene, GTPase)
- TG (thyroglobulin)
- MAL (mal, T cell differentiation protein (MAL blood group))
- FGF2 (fibroblast growth factor 2)
- RAC1 (Rac family small GTPase 1)
- SOX9 (SRY-box transcription factor 9)
- CD34 (CD34 molecule)
- BRAF (B-Raf proto-oncogene, serine/threonine kinase)
- FRY (FRY microtubule binding protein)
- EFS (embryonal Fyn-associated substrate)
- BAD (BCL2 associated agonist of cell death)
- EVI2A (ecotropic viral integration site 2A)
- PTER (phosphotriesterase related)
- MSH6 (mutS homolog 6)
- AFP (alpha fetoprotein)
- GFAP (glial fibrillary acidic protein)
- REN (renin)
- PDGFB (platelet derived growth factor subunit B)
- OMG (oligodendrocyte myelin glycoprotein)
- C3 (complement C3)
- MYC (MYC proto-oncogene, bHLH transcription factor)
- SRI (sorcin)
- FOS (Fos proto-oncogene, AP-1 transcription factor subunit)
- SMARCB1 (SWI/SNF related BAF chromatin remodeling complex subunit B1)
- MKI67 (marker of proliferation Ki-67)
- TSC1 (TSC complex subunit 1)
- BRCA2 (BRCA2 DNA repair associated)
- GAN (gigaxonin)
- RO60 (Ro60, Y RNA binding protein)
- NRAS (NRAS proto-oncogene, GTPase)
- RB1 (RB transcriptional corepressor 1)
- SOS1 (SOS Ras/Rac guanine nucleotide exchange factor 1)
- NGF (nerve growth factor)
- NF1 (neurofibromin 1)
- MEN1 (menin 1)
- ALK (ALK receptor tyrosine kinase)
- PGLS (6-phosphogluconolactonase)
- SDHC (succinate dehydrogenase complex subunit C)
- NSF (N-ethylmaleimide sensitive factor, vesicle fusing ATPase)
- PAK1 (p21 (RAC1) activated kinase 1)
- NF2 (NF2, moesin-ezrin-radixin like (MERLIN) tumor suppressor)
- MDM2 (MDM2 proto-oncogene)
- PMS2 (PMS1 homolog 2, mismatch repair system component)
- C6 (complement C6)
- DHCR7 (7-dehydrocholesterol reductase)
- SARS1 (seryl-tRNA synthetase 1)
- CDKN2A (cyclin dependent kinase inhibitor 2A)
- C5 (complement C5)
- MECP2 (methyl-CpG binding protein 2)
- MLH1 (mutL homolog 1)
- POLE (DNA polymerase epsilon, catalytic subunit)
- STS (steroid sulfatase)
- ITCH (itchy E3 ubiquitin protein ligase)
- RET (ret proto-oncogene)
- MARCO (macrophage receptor with collagenous structure)
- MTOR (mechanistic target of rapamycin kinase)
